Organism: Canis lupus familiaris
Source: Gene Ontology annotations
Aspect: cellular component
Evidence codes: IBA biological aspect of ancestor; IEA electronic annotation

Genes annotated directly (4):
- NOP56 (NOP56 ribonucleoprotein): part of, IEA
- NOP58 (NOP58 ribonucleoprotein): part of, IEA
- NUFIP1 (nuclear FMR1 interacting protein 1): part of, IEA
- ZNHIT6 (zinc finger HIT-type containing 6): part of, IBA; IEA

GO term: pre-snoRNP complex
A ribonucleoprotein complex that contains a precursor small nucleolar RNA (pre-snoRNA) and associated proteins, and forms during small nucleolar ribonucleoprotein complex (snoRNP) assembly. Pre-snoRNP complexes may contain proteins not found in the corresponding mature snoRNP complexes.
Identifier: GO:0070761
Synonyms: pre-small nucleolar ribonucleoprotein complex
Parent terms: is a ribonucleoprotein complex
